Organism: Homo sapiens
Source: DisGeNET, all sources
Class: Disease or Syndrome

Score 0.3 or more (13):
TSPO, GABRA1, GABRB1, GABRG2, GC, GLUL, LTA, MAOA, MAOB, NOS1, OPRM1, PRKDC, TNF

Score below 0.1, mostly text-mined (1):
SCN1A

Disease: Hepatic Coma
UMLS: C0019147
